GO term: ether lipid biosynthetic process
Species: Xenopus tropicalis
Database: Gene Ontology annotations
Description: The chemical reactions and pathways resulting in the formation of ether lipids, lipids that contain (normally) one lipid alcohol in ether linkage to one of the carbon atoms (normally C-1) of glycerol.
Identifier: GO:0008611
Synonyms: ether lipid anabolism; ether lipid biosynthesis; ether lipid formation; ether lipid synthesis
Parent terms: is a lipid biosynthetic process; is a ether lipid metabolic process; is a glycerol ether biosynthetic process
Aspect: biological process
Evidence codes: IBA biological aspect of ancestor; IEA electronic annotation

Genes annotated directly (3):
- agps (alkylglycerone phosphate synthase): acts upstream of or within, IEA
- gnpat (glyceronephosphate O-acyltransferase): acts upstream of or within, IEA | involved in, IBA
- LOC100494829 (dihydroxyacetone phosphate acyltransferase): involved in, IBA
